Gene-disease associations from all sources, text mining included, DisGeNET
Organism: Homo sapiens

STING-associated vasculopathy with onset in infancy: STING1, IFNA1, IFNA13, ADA2
STRIATAL DEGENERATION, AUTOSOMAL DOMINANT 1: PDE8B
STRIATAL DEGENERATION, AUTOSOMAL DOMINANT 2: PDE10A
STRIATAL NECROSIS, BILATERAL, WITH DYSTONIA: ND6
STRIATONIGRAL DEGENERATION, CHILDHOOD-ONSET: VAC14, VAC14-AS1
STROKE, ISCHEMIC, SUSCEPTIBILITY TO: F2, F5
STRUCTURAL HEART DEFECTS AND RENAL ANOMALIES SYNDROME: TMEM260
STXBP2 Deficiency: FHL5
SUBLINGUAL NITROGLYCERIN, SUSCEPTIBILITY TO POOR RESPONSE TO: ALDH2
SUCLA2: SUCLG1, XDH, SUCLA2
SUDDEN CARDIAC FAILURE, ALCOHOL-INDUCED: PPA2
SUDDEN CARDIAC FAILURE, INFANTILE: PPA2
SUPEROXIDE DISMUTASE, ELEVATED EXTRACELLULAR: SOD3
SURF1-related Charcot-Marie-Tooth disease type 4: SURF1
SURFACTANT METABOLISM DYSFUNCTION, PULMONARY, 2 (disorder): SFTPC
SURFACTANT METABOLISM DYSFUNCTION, PULMONARY, 5: CSF2RB
SWANN BLOOD GROUP ANTIGEN PHENOTYPE: SLC4A1
SWEAT CHLORIDE ELEVATION WITHOUT CYSTIC FIBROSIS: CFTR
SWEENEY-COX SYNDROME: TWIST1, TWIST2
SYMPHALANGISM, PROXIMAL: NOG, GDF5, MPV17, PAEP
SYMPHALANGISM, PROXIMAL, 1A: NOG, GDF5, BMPR1B, HSPG2, SDC2
SYMPHALANGISM, PROXIMAL, 1B: GDF5, DMP1, GDF5-AS1
SYNDACTYLY, TYPE III: GJA1
SYSTEMIC LUPUS ERYTHEMATOSUS 16: DNASE1L3, C1QA, C4A, DNASE1, PRKCD
SYSTEMIC LUPUS ERYTHEMATOSUS, ASSOCIATION WITH SUSCEPTIBILITY TO, 10: IRF5
SYSTEMIC LUPUS ERYTHEMATOSUS, ASSOCIATION WITH SUSCEPTIBILITY TO, 2: PDCD1
SYSTEMIC LUPUS ERYTHEMATOSUS, SUSCEPTIBILITY TO: DNASE1, FCGR2B, TRAP1, TREX1, ATRIP
SYSTEMIC LUPUS ERYTHEMATOSUS, SUSCEPTIBILITY TO, 10 (finding): IRF5
SYSTEMIC LUPUS ERYTHEMATOSUS, SUSCEPTIBILITY TO, 11: STAT4
Saccharopine dehydrogenase deficiency: AASS
Saccharopinuria: AASS
Saccular Aneurysm: MMP1, COL3A1, ENG, TGFBR3, ANGPTL6
Sacral Agenesis Syndrome: FUZ, VANGL1
Sacral defect and anterior sacral meningocele: VANGL1, PCSK5
Sacral dysgenesis: PAM16, SHH, MAP7
Sacral lipoma: RPL10, VANGL1
Sacrococcygeal pilonidal abnormality: RTTN
Saethre-Chotzen Syndrome with Eyelid Anomalies: TWIST1
Sagittal Sinus Thrombophlebitis: F5, PLAU, PROS1
Sagittal Sinus Thrombosis: F5, PLAU, PROS1, JAK2, THBD
